# branching involved in prostate gland morphogenesis

Organism: Homo sapiens
Source: Harmonizome dataset GO Biological Process Annotations
Set type: biological process
Association: gene-biological process associations from curated gene annotations
Measurement: association by literature curation

The process in which the branching structure of the prostate gland is generated and organized. A branch is a division or offshoot from a main stem. (Gene Ontology, GO_0060442)

Genes (12):
FEM1B, CD44, ESR1, SFRP1, FGFR2, BMP4, HOXD13, IGF1, NKX3-1, HOXB13, HOXA13, FRS2

Link: http://amigo.geneontology.org/amigo/term/GO:0060442
